Organism: Caenorhabditis elegans
Source: Alliance of Genome Resources curated wild-type expression

Genes expressed here (3):
- egl-18 (Putative transcription factor egl-18): (Nematoda Life Stage, in situ reporter) PMID:11532911
- ten-1 (EGF-like domain-containing protein;Teneurin-1;Tox-GHH domain-containing protein): (Nematoda Life Stage, in situ reporter) PMID:15936327
- elt-6 (Transcription factor elt-6): (Nematoda Life Stage, in situ reporter) PMID:11532911

Structure: ABprappaaa
embryonic cell
Identifier: WBbt:0006597
Parent terms: is a embryonic cell
